Disease: autosomal recessive nonsyndromic deafness 115
Species: Xenopus laevis
Database: Alliance of Genome Resources disease annotations
Description: An autosomal recessive nonsyndromic deafness characterized by onset in early childhood of severe sensorineural hearing impairment that has material basis in homozygous or compound heterozygous mutation in the SPNS2 gene on chromosome 17p13.2.
Identifier: DOID:0111643
Synonyms: autosomal recessive deafness 115; DFNB115; hearing loss, autosomal recessive 115; SPNS2-related condition
Parent terms: is a autosomal recessive nonsyndromic deafness
Evidence codes: IEA electronic annotation

Associated genes (2):
- spns2.L (spinster homolog 2 L homeolog): implicated via orthology, IEA based on SPNS2 (Hsa)
- spns2.S (spinster homolog 2 S homeolog): implicated via orthology, IEA based on SPNS2 (Hsa)
